Organism: Mus musculus
Source: miEAA, KEGG mature

microRNAs (23):
mmu-miR-129-5p, mmu-miR-5101, mmu-miR-882, mmu-miR-223-3p, mmu-miR-1943-5p, mmu-miR-1894-5p, mmu-miR-301b-3p, mmu-miR-340-5p, mmu-miR-181a-5p, mmu-miR-3473a, mmu-miR-30e-5p, mmu-miR-125a-3p, mmu-miR-155-5p, mmu-miR-19b-3p, mmu-miR-34b-5p, mmu-miR-712-5p, mmu-miR-185-5p, mmu-miR-1199-5p, mmu-miR-1936, mmu-miR-362-5p, mmu-miR-741-3p, mmu-miR-17-5p, mmu-miR-9-5p

microRNA set: Pantothenate and CoA biosynthesis
